# inner portion of lateral ganglionic eminence

Organism: Homo sapiens
Source: Harmonizome dataset Allen Brain Atlas Prenatal Human Brain Tissue Gene Expression Profiles
Set type: tissue
Association: gene-tissue associations by differential expression of gene across tissues
Measurement: gene expression by microarray

High expression (1640):
GSX2 PPP4R1 CDC14B CASQ1 CDC14C VAX1 PPIAP26 RNF185 RAVER1 SOX1 DLX1 DSPP RBM23 TYMSOS WNT7A HASPIN PNRC1 CDK6 SOX2-OT SERPINB13 CAPN6 SZRD1 OR1D5 E2F1 OR1C1
UBIAD1 DPEP1 DYNLL2 SNORD22 DLX2 ASCL1 FAM217A FOXM1 HDAC3 MYL10 UBE2S SP7 LMF2 CNNM3 IPPK MOB3B NCAPD3 CCND3 OR2H2 HMGN2P15 SLC4A2 DCPS DIAPH1 FANCA SPOUT1
S1PR3 CCNF ZNF623 GNRHR2 PLIN5 ZNF219 CDKN2A ACSM2A SREBF1 ARHGEF19 SLAMF6 SEPTIN4 RRM2 ZNF544 FZD5 LINC00474 DNAI1 RFT1 HELT TACO1 TAB1 HMGB1P16 ORC6 ARHGEF39 SLC9A4
MACROH2A1 WHR1B CACNG6 TROAP TOE1 FANCD2 SEPHS1P4 LMNB2 URM1 RER1 OR10AD1 ZSWIM3 STK39 TDP1 ELP5 GNAI2 CPSF1 MXD3 CYB5R5 OR4C45 FGD3 RGN DDX11 OGG1 RFC2
DLEU1 PAGR1 MCM5 DTYMK AMBN POLD1 VWCE CD82 SPEN-AS1 SKP2 PPCDC STX10 CBX8 DET1 AURKB CPSF4 TRMT5 TRAIP GPT2 NUDT5 SNX11 DKC1 KIAA1958 LIN52 LOC388849
SEMA4B RCC1 E2F2 NAXE CDCA4 OR1J4 ASF1B TMEM14EP LOC440180 APBB2 SAPCD2 MMP15 FDX1 RNF26 MIS18A MIR1915HG CHTOP PPP1R35 CDCA3 RPP25L NBR2 CXCL17 STIL LOC79999 RACGAP1
TEDC2 COQ8B LOC389842 GADD45G C19orf48P ORC1 RECQL4 ALKBH1 TRA2B SUV39H1 MYO3A DNAJB1 ZNF705D METTL17 TMEM185B FBXO17 KMT5A SIGLEC1 NR1H2 LZTS2 HMGB3P1 COPZ1 ZNF691 NCAPD2 SRSF2
RNASEH2A PTBP1 MAGOH COL22A1 C11orf96 DDB2 TMEM106C OR2F1 HDHD5-AS1 ZNF805 EME1 FKBPL PKMYT1 GDF5 ZNF114 RPE65 CKS1BP6 CNTFR ZNF444 WDR73 H4C1 SPOCD1 MEPCE KIF22 ARHGEF40
GLCCI1 IMPA2 WDR77 TMEM123 VSIG10 HAUS8 SPACA6 CXorf38 TMBIM6 AKR7A2 POLA2 H1-5 CDKN2C HMGN2 TMED4 NUBP2 MYBL2 PLK1 PHF19 TRPM5 C5orf46 MTCL1 BPNT1 AGER FIP1L1
DLEU2 RBBP8NL MOCOS JPT2 NRM RCC2 POLD2 THOC3 MSH5 SLC2A4 GUCY1B2 IFI44 KRT35 LINC00661 NRARP ZHX2 SNRPB PCNA TEAD2 SPANXN4 ADRA2B HMGB3P22 ALYREF ARAP3 NMU
H2AC1 SIX3 NRF1 ZNF200 KIFC1 DSN1 POLR2D LIX1 DLX5 NR2E1 SYCE2 IDH2 GTSE1 CYSLTR2 LRRC75B MID1IP1 AURKA FANCG UBE2T DDX39A UNQ6494 SYVN1 H2AX CDC42EP4 G6PC2
ESPL1 HMGB3P6 DHODH ZNF705A TRAF2 E2F7 PLK4 VIT INCENP BCL7B DGAT2L6 IGF2BP1 RPRD2 CDC25C C1orf185 RAD51 LRR1 LOC643085 BEST3 TMEM39B PPIF SALL1 PCDHB16 HYI APOBEC3B
H1-0 RB1 SKA1 NCAPG2 KIF14 TYMS CBX4 PPP2R5D RASA4CP PLP2 PLEKHG3 UQCRC1 DYNC2I2 NLRP8 NUP85 PIM1 HMGB3P30 CDC45 UBE2CP4 KNL1 ADA AMMECR1 SNX17 MUTYH LINC02915
SHOX SPC24 RPL34-DT CERS2 CENPM NPHP4 EFEMP2 OGFOD3 HNRNPCL1 ABTB1 TSEN54 BRAT1 SMC2 S100G PRPF38A CDCA5 ARHGEF1 SLC37A4 HMGB3 TMUB2 INF2 MCRS1 RNASEH2B EXOSC6 TRIP13
TMCO4 ZNF701 RUSC1-AS1 TK1 LIN9 ISCA2 ASH2L MCM4 EML3 OSGEP FXYD3 ARMS2 AGTRAP POC1A CDC20 CDX4 LMX1A IGFLR1 GPR108 GCDH OR2T1 TJAP1 CENPL TTI1 GINS2
MAT2A USP41P LRRC42 ASRGL1 LOC644762 ZNF212 TRAF3IP2-AS1 DDR1 RDM1 MCM7 LINC01341 TUBB4B LRTOMT SKA3 AKR7A3 GPC1 TFDP2 HES5 IGFL3 FBLN5 CCDC141 HMGB2 H4C2 YIF1A AKR7L
PLPBP BCL7C ITPRIPL1 CLDN9 ODAD1 C9orf153 CHRAC1 CKAP2L LOC727803 TP53I13 FUZ SRY VGLL4 FSCB GABPB1 HINT2 CDKAL1 SLC35F1 ABHD15 SOX2 RAD54L CDT1 IVD TSEN15 STOML2
COL9A1 CCHCR1 P3H1 MFNG VEPH1 AKT2 KRTAP12-2 TC2N LOC100129478 RRP7BP WRAP73 TOB2P1 OR8B8 CEP55 ZNF670 ZNF232 WBP2NL FRG2 HMGN2P46 CNTROB CKS2 TMEM131L MLEC WFS1 KRTAP5-2
DDX11L2 PSPH FBXO5 RRS1 DVL2 DEFB115 CCND2 TBL2 MCM8 ACSF3 RECK LOC150776 LRRC45 ACOX3 DNAJC9 MGARP ZCCHC3 RFC5 HIF3A CHIC2 CD247 MIGA2 LOC646050 ACY1 ATAD2
TUBGCP3 PRC1 NTN4 PATZ1 OR52H1 SCARA3 NUSAP1 WWC3 CFHR4 MUS81 GINS4 TRERF1 DUSP15 AIF1L GSTT2 C2orf72 ATP9B NNAT PODN RPS6KB2 PLEKHO2 GLI2 DEFB103B DHFR SLFN11
XRCC6P5 KLK2 ST8SIA5 IFNG SELENBP1 INTS5 CHCHD5 DNA2 POU3F4 CENPV ING5 SPR NEIL3 THAP7 ERH SETD5 KHNYN KCNAB3 RPA3 LOC148709 CARD16 CLGN SLC44A2 OR2Z1 SOX21
H3C10 TREX1 PASK OXER1 OBSL1 HAUS7 TEDC1 HMGB3P27 MASTL BTN1A1 MAD2L2 URB2 SACK1D BIRC5 TOR2A SIX5 MYL9 LOC100131482 ELF2 METTL25B POLA1 TTC31 HDAC1 TACC3 ZNF549
KEAP1 CIP2A RRP7A DLX6 WWTR1 NUP210 BANF1 FAM234A BCORL1 FAM182A CHST14 SELENOP H3C2 SLC43A3 NMRK2 PDGFRB SRRT PRPF19 BST1 A2ML1 TEAD3 TPP1 CHEK2 NCAPH2 GANAB
TIPIN DCXR PPM1G MCM2 MVB12A HNRNPA0 EPB41L4A-AS2 NEDD4L EVC2 ITGAX ZXDB FLNA SPC25 H2AZ2 DDIAS ANAPC11 TPX2 HERPUD2 RAD51AP1 PLXNB3 P4HB ZNF384 AAR2 BSG FBXL12
PIMREG GPER1 NUCB1 RPUSD1 ILF2 MAML3 CBR3 MYORG HCRT DERL3 MAGEA8 ADORA2B POLR2J PYROXD2 LRRC57 NKAIN4 HNRNPUL1 DARS2 TCTN3 BIN3 FEZF1 IFNAR1 SFR1 HTR3D OR5T3
PROM2 LOC100130171 COMMD4 TP53TG1 HEATR6 BANP SNAPIN POLE2 SLC28A3 H3C7 GLIPR2 ESCO2 LOC284912 LYPD4 LOC100418883 FGFR2 HNRNPK DHRS3 SNX1 DNAJB6 BLM IL10RB EGFR ZNF677 NPEPL1
DTL OR51F1 KRTAP6-1 NKX2-6 TPM2 ABCB11 SGO1 CCDC34 PPP1CA CELA2B CDC25B XKR9 CIRBP TBC1D5 TMEM230 E2F8 CKLF MAPT-AS1 PTPN21 MAN2C1 H1-10 ZNF101 ZDHHC7 GABRD ISG20L2
CCNJ IGSF11 BTN3A2 PANK4 BMP10 MCL1 DMC1 MMP7 AKNAD1 PMF1 H4C4 CAPNS2 ZCCHC4 GSTA5 NHLRC2 GAS1 LOC341378 MSI2 MTRFR LOC100289060 LUC7L2 ILK PLAC9 SF3A3 SPAG5
EEF1AKMT1 MELK SERPINB10 CKB CFAP20 RNF130 MCM3 MCM10 ADORA2A-AS1 KPNA2 ECHDC2 PSMD11 SCRN2 KIF2C SLC25A5P1 GALP MCM6 PHAF1 GNB1 CENATAC COL1A2 LOC730183 H1-2 TEDAR KRTAP8-1
TMEM45A ISX LOC642661 ADAM15 KRTAP5-3 ECI1 MTFR2 TRIM59 COMT RAB42 VEGFA CARD17P NEMP2 CENPN MRPL53 SEC23B HPDL SEC13 CDC6 UBE2C BUD13 IGSF9B FANCI SHLD1 ANKLE2
SLC31A1 LOC100131785 TRABD2A RARRES2 CYP1A2 CCNE2 DHRS4L1 AKAP8 USP30-AS1 CTDSP2 UHRF2 CADM4 REEP4 PIGQ C21orf58 NFATC3 CSTF2T PNKD MAF1 UBE2I CPT2 EIF4A3 KIF4A BCAN SNTA1
GINS3 PAQR4 ZNF414 TTLL4 DRC8 CHEK2P2 PDPN POMT2 PDZRN3 LOC100272216 PLEKHA2 FZD2 CPXM1 STARD3 RANGRF RBL1 FADS1 PEA15 EIF2AK3 CEP43 DLL1 MRPL37 OCSTAMP PAICS MRPL38
FOLR3 KIF20A VCF2 SMIM12 KHDC4 HADH SNRPC RFNG DBF4 WDR90 POLQ RNASE10 RARA RCOR3 ZNF740 EFCAB12 SIVA1 SALL3 ZNF256 ELL3 ZBTB7B CTSD NCOA5 EXO1 FBXO42
RPN1 LBR ITGB3BP INTS2 NKPD1 SNRPD3 PGF TUBA1C PID1 CEP83 CBX2 INTS9 APTX COPS7A PLA2G3 SNRPG POPDC1 MTMR14 MTBP LOC401913 PPP4C CBL LRRC9 YTHDF3 METTL1
LYPD2 ANKHD1-EIF4EBP3 TREML1 TRMT61A PTTG3P COX14 NELFCD AUP1 FAR1 DUS3L TMPRSS11E SFN SNRPF EMC9 AK2 XPO4 USP39 OIP5 TEX19 RIBC2 STK38 MDK PCIF1 PLA2G6 PRIM1
H2AZ1 CEP152 MPDU1 HGD TMEM248 GAS2L3 RHPN1-AS1 CHCHD3 IFNAR2 DEPDC1B POLR2J4 TRMT112P6 PRKD1 SNAP29 PHB1 ACTN4 TRIM6 LOC646903 KXD1 THSD1 ARMC5 ATL3 TECTB C4orf46 LSR
LRP5 TPGS2 KNSTRN AR SFMBT1 HEMK1 PHYKPL TPRA1 MND1 TOPBP1 CCNB1 UNK NOTCH4 CEP83-DT SPMIP6 ZMAT3 UQCC4 LDHC CHEK1 CHCHD2 ALKBH5 RBP3 ARIH2OS H4C8 GPRC5B
DNMT3L CDKN2B FUOM H3C8 ARAF ARK2N TUBA3E H3C12 CPSF2 CHAF1B TMEM11 GABRP SLC49A3 MGC72080 CENPA SGK3 TEF GSTK1 OLIG2 E2F6 CDKN3 TRPT1 INHA DHX34 SMARCC1
GRWD1 INHBC OR52K2 GALNT12 GAD2 RTKN2 ABT1 NAA40 PHETA2 TGIF2LY CDK1 NCR1 LOC439933 SAPCD1 MTG1 ZNF76 CENPU CCS TMEM278 LEMD2 CASP2 ATPAF2 TOR1AIP2 ZNF491 H3C4
ICMT PTTG2 CHAMP1 HAO2 NELFE SMARCD2 MON1B RCC1L TOP2A PUF60 RHO CLN6 PMS2P9 PCBD2 ALDH7A1 CAPN11 LOC729088 TXNDC12 ILRUN LOC646719 TRDN NFKBIB TMEM218 CA2 NLRX1
CDCA7 APOBEC3D CXCR3 ACSM6 RFX5 TLCD3A FURIN SCRIB SDR39U1 RNPEP XYLT2 PFN1 FOXO4 SHPK HNRNPKP3 ANP32E NME4 SNX33 NUAK2 SEMA5A PRIM2 FAM120AOS CYBA TMEM220 PTH2R
SMIM7 GLRX5 NDE1 GMNN RANBP1 CDO1 RCCD1 HNRNPM WNK1 S100A12 PCLAF SFXN5 CYREN EMC4 CLEC12A SLC18A2 HJURP NME6 RALY EXT1 WDR5B GP9 PIM3 FAM111B MFAP3L
PIGC GPR50-AS1 PLXNB1 HMGB1 CLCC1 SPINK8 SLC25A35 NUBP1 PRLH TPM4 STARD9 ANO6 TM6SF2 SRSF6 TNFRSF11B TGFB1I1 PXDC1 SMPD4 WDHD1 KCNQ1DN LOC388248 S100PBP LOC441454 ABCB4 LINC01120
SNRPCP2 LINC01521 UNC119B RAB34 CCNYL1 CDC25A GANC TBC1D28 ELP4 DCP1B CLIC1 SLC38A6 LOC100130071 LPCAT3 TICRR BRCA1 DCBLD2 SHMT1 ABCD4 RNF135 IL21 TLX3 ICAM3 ADAT3 MXD4
NXN LIPG E2F3 ZNF511 SLC7A3 MRPL51 UQCC3 B9D2 POLD3 LSM2 CSTF1 DDX47 SLC39A1 GTF3C2 DEPDC5 POGLUT3 LRCH4 MTHFD1 KRABD1 CCDC8 REXO1L1P ING3 HACL2 CASTOR1 RBM41
SYTL1 PAFAH2 PFN2 F2 OPN4 BORA SLC25A37 MEDAG SPDL1 HMGN1 PSKH1 CKS1B NDC80 ZFP36L2 CEP192 NSMCE4A SMUG1 RMI2 TMEM107 TMEM179B EMG1 ARHGEF10L SP1 FAM53A MKS1
OR7E5P NGLY1 NUTF2 MMS22L PTTG1 RXRA PHF23 ANXA1 TLE1 ALG14 GAFA3 KRT78 OR5AC2 SERPINE1 FLOT2 MAGEC1 ZNF835 PPP2R3B CENPK LIX1L ZNF321P MSTO1 HOMER3 ITGA10 MECP2
LOC728819 CYP4F35P RIPK1 OR4A47 U2AF1 QPRT IRGM TMEM39A ZFP57 CFAP46 CARINH CNPY4 RGL2 EPHA4 ZWINT ZNF17 SRSF9 PRDM16-DT MRPL9 SOX6 NCAPH PANX3 FAHD2A PCDHGB1 ZNF473
SPATC1L CEMIP2 OXA1L AGO3 DHRS4 ACSS1 LIG1 TRMT2A NADK CIMIP2C ZSCAN18 THOP1 MMP9 CAMP ZC3H7B STK17B PIGO FMNL3 MED14 ABCG1 KCTD20 ELN FHIP1A FGFBP2 UBAC1
NUDT6 TAS1R1 SIAH1 MRPL11 ANAPC15 KRTAP20-1 MRPL45P2 UHRF1 FOLR1 NEK6 CHD6 CCNB2 FOXN1 PYHIN1 TNS4 GEN1 MRPL14 CS POLR2C PACSIN2 PPIE FUT8 ZIK1 PIF1 TUBD1
PROSER1 TLR3 VRK3 TINAGL1 RRM1 MRM2 NHERF1 TAS2R8 TOMM40 TST OR8G2P SRSF7 MRPL17 CNPY3 F2RL1 HEXA SPECC1 HMCES DCAF7 C1QL4 ZNF426 MINDY4 PHYHD1 SEC11A CASP1
GTPBP6 RNF114 TEKT1 SDF4 SEPTIN11 CDC14A FAM120C CCL5 APEX2 HAUS5 MYBPC3 ING1 GNL1 CIB1 F2RL2 SEPSECS COA1 TJP2 LOC730101 FBXO43 HMGCL NEDD1 RUFY1 MAPKAPK2 DUT
SLC28A1 LOC441722 RWDD3 ISCU ZNF207 CKAP2 SPNS1 POU3F3 MYPN JMJD6 PLEKHG7 HIGD1C HILPDA KIF20B ENKD1 ZCCHC8 NDUFA7 ZBTB39 ZDHHC1 EPHB4 ABCG8 TEX55 CCDC40 SLC3A2 CRH
RUMY4 RHOA MMRN1 HSPB1 RFXANK TTK ZNF354C FEM1B LHFPL1 DNPH1 ZSCAN5A ZC3H12C EIF2D FBXW8 HPS5 BRD7P3 CA3 TBL1X TERT HOXD8 ZNF474 VSIG10L STAB2 NR1H3 SLCO1C1
DEK TOB1 XRCC6 HMMR CBY1 IGFBP4 PBK CTBP1-DT FOXB1 CMTM3 UCP2 HNRNPC TIMELESS IL25 FEN1 SLC25A43 SLFN13 DIAPH3 ZNF22-AS1 KNTC1 CYBC1 MPST ZNF367 CENPH TMEM216
STK24 LIMD1 ABCA1 DEPDC1 SLFN14 CHST3 GTF3C5 TP53 DLX6-AS1 NUDT1 NFKBIZ BRCA2 SLC45A2 PDLIM7 FNTB REPIN1 CETN1 COL9A3 OAZ2 SCRN1 SMC4 XAB2 TRIP6 FXYD1 ABCC2
EEIG1 DPPA4 MRPL23 EFNA4 ADM RNF5P1 POLG RNF213 PPP2R5C SLC6A8 G3BP1 CENPF TRIM72 PTGIR ATAD3B LRRC52 PARPBP PLXNB2 EXOSC2 ZNF346 CERK NUDCD2 CMKLR2 TCTN2 TUT1
MKI67 COQ9 PARP2 TMEM165 DZIP1L TBXT SERF2 RBM17 LOC728613 LAGE3P1 RUFY4 SMCR8 KRTAP5-11 KATNIP AMTN AK7 MPP7 SMNDC1 UPK3B LRGUK HSPA1B GRAP TRIM10 NUP98 ACTMAP
FGFR1 MED15 H6PD MRPL22 AAMP USP18 UBOX5 NPC2 ERAL1 OR7E24 KHSRP BLOC1S5 GPX2 CCNA2 MESD DEFB107B EIF2AK1 AS3MT CPT1A CYP11A1 PPIH FAM133B NIT1 RAN OR10H2
EDARADD CD99P1 SLC29A1 WASF2 TMEM253 PPT2 EXOSC10 TSPAN9 MSL2 TNFRSF1A IQCF5 TCEANC2 MCHR2-AS1 LAG3 SPATA24 EPHB2 LMAN2 PRKD2 FPGS TMEM186 POTEKP OR5D14 ABCD2 XRCC2 SEPHS1
SP3 ATP8B1 SLC1A5 EMC6 ATAD5 SNTB2 LIMS1 WRAP53 VPREB1 MRGPRD H1-3 DRC10 CDCA8 OGFOD2 FUS PCNX1 MORN1 IPO9 OGT TYW1 NDUFA6 IKBIP PMPCA SLC25A18 BTG3
LOC728533 BUB3 SNRPA CXCR4 PDGFD EIF4ENIF1 OR2L8 MRPL57 RFC4 ITFG2 USHBP1 MBNL3 TRMT112 QKI LGALS1 OR1D2 DMWD CD2BP2 DNAJC1 LOC100129484 HSD17B10 TOX3 NUF2 KIF11 ARL6IP6
ZNF764 SHCBP1 AGO2 TAMALIN TMCO1 JRK LOC392352 DONSON ATRAID SPATA3 FAM162B SNX20 ZNF707 LRRC37A6P INO80C NAGA UBE2G2 SCYL3 FAHD2B RGS3 PABPN1 DLGAP5 DUSP13B PABIR2 HKDC1
ADGRV1 SLX1A ARCN1 CYP27A1 CEACAM1 PSMC3IP TMEM187 PRTG OTUD7A C1orf35 LTO1 HAUS4 CROT NFATC2IP TNFRSF8 ACKR4 PHF13 ATG4D OR7G1 STON2 RPN2 ACR SBK2 CLRN3 CCDC9B
OTULIN DCDC2 ADH1A RAVER2 GSTZ1 PFN4 GHRH DERA ASB4 TNFRSF10D SNRPD1 ZNF416 SLC25A38 TOP1MT SHMT2 GZMH DDOST YME1L1 HAT1 SERPINH1 TCTN1 NUP205 DDX60 TAS2R41 TUSC1
SLC13A2 PTCD3 ZNF395 ZCCHC10 NAPEPLD UFSP2 RGS22 SSNA1 SENP2 HVCN1 ARGLU1 UBE2R2 PPT1 GZMB KIF15
